# abnormal cartilage tissue

Organism: Xenopus laevis
Source: Xenbase phenotype annotations

Abnormality of cartilage tissue.

Genes whose perturbation gives this phenotype (8):
- ras-dva1.L (ras-related protein ras-dva L homeolog): morpholino injection PMID:16670431
- htra1.S (htra serine peptidase 1 S homeolog): mRNA injection PMID:38634469
- htra1.L (htra serine peptidase 1 L homeolog): mRNA injection PMID:38634469
- serpine2.L (serpin peptidase inhibitor, clade E (nexin, plasminogen activator inhibitor type 1), member 2 L homeolog): morpholino injection PMID:38634469
- asxl3.L (ASXL transcriptional regulator 3 L homeolog): morpholino injection PMID:32132929
- ras-dva1.S (ras-related protein ras-dva S homeolog): morpholino injection PMID:16670431
- serpine2.S (serpin peptidase inhibitor, clade E (nexin, plasminogen activator inhibitor type 1), member 2 S homeolog): morpholino injection PMID:38634469
- tp53rk.S (TP53 regulating kinase S homeolog): morpholino injection PMID:36116039

Identifier: XPO:0100474
Synonyms: abnormality of cartilage tissue
